Compound: PD224616
Species: Homo sapiens
Database: Probes & Drugs

Targets (6):
- HPGD (15-hydroxyprostaglandin dehydrogenase): biochemical pActivity 4.65
- PSMB8 (proteasome 20S subunit beta 8): covalent
- FBXO3 (F-box protein 3): biochemical pActivity 4.65
- RORC (RAR related orphan receptor C): biochemical pActivity 4.45
- ALDH1A1 (aldehyde dehydrogenase 1 family member A1): biochemical pActivity 4.4
- AMPC: biochemical pActivity 4.55
